Pathway: dihydropyrimidine dehydrogenase deficiency pathway
Species: Homo sapiens
Database: Rat Genome Database Pathway Ontology annotations
Description: An autosomal recessive disorder resulting from alterations in pyrimidine degradation pathway due to mutations in dihydropyrimidine gene (DPYD). DPYD catalyzes the initial and rate-limiting step in pyrimidine bases (uracil and thymine) catabolism.
Identifier: PW:0002210
Parent terms: is a inborn error of purine-pyrimidine metabolism pathway
Evidence codes: EXP inferred from experiment

Genes annotated directly: EXP from SMPDB (26):
- AGXT (alanine--glyoxylate aminotransferase)
- ALAS1 (5'-aminolevulinate synthase 1)
- ALDH2 (aldehyde dehydrogenase 2 family member)
- AMT (aminomethyltransferase)
- BHMT (betaine--homocysteine S-methyltransferase)
- CBS (cystathionine beta-synthase)
- CTH (cystathionine gamma-lyase)
- DLD (dihydrolipoamide dehydrogenase)
- DMGDH (dimethylglycine dehydrogenase)
- GAMT (guanidinoacetate N-methyltransferase)
- GARS1 (glycyl-tRNA synthetase 1)
- GATM (glycine amidinotransferase)
- GCAT (glycine C-acetyltransferase)
- GLDC (glycine decarboxylase)
- GLYCTK (glycerate kinase)
- GNMT (glycine N-methyltransferase)
- MAOA (monoamine oxidase A)
- PHGDH (phosphoglycerate dehydrogenase)
- PSAT1 (phosphoserine aminotransferase 1)
- PSPH (phosphoserine phosphatase)
- SARDH (sarcosine dehydrogenase)
- SARS1 (seryl-tRNA synthetase 1)
- SDS (serine dehydratase)
- SHMT1 (serine hydroxymethyltransferase 1)
- SHMT2 (serine hydroxymethyltransferase 2)
- SRR (serine racemase)
